Organism: Rattus norvegicus
Source: Gene Ontology annotations
Aspect: cellular component
Evidence codes: EXP inferred from experiment; IBA biological aspect of ancestor; IDA direct assay; IEA electronic annotation; ISO sequence orthology; ISS sequence or structural similarity

Genes annotated directly (23):
- Abcb6 (ATP binding cassette subfamily B member 6): located in, IDA PMID:18160489; IEA
- Atp13a2 (ATPase cation transporting 13A2): is active in, IBA | located in, IEA; ISO
- Clcn3 (Cl-/H+ antiporter 3): located in, EXP PMID:16222710; ISS; IEA; ISO
- Clcn4 (Cl-/H+ antiporter 4): located in, EXP PMID:16222710; IEA; ISO
- Gpr65 (G-protein coupled receptor 65): is active in, IEA; ISO | located in, IEA; ISO
- Kcnk6 (potassium two pore domain channel subfamily K member 6): located in, IDA PMID:28381826; IEA; ISO
- Lamtor1 (late endosomal/lysosomal adaptor, MAPK and MTOR activator 1): located in, IDA PMID:19177150; IEA; ISS; ISO
- Lamtor1l1 (late endosomal/lysosomal adaptor, MAPK and MTOR activator 1 like 1): located in, IDA PMID:19177150; IEA; ISS; ISO
- Laptm4a (lysosomal protein transmembrane 4 alpha): located in, ISS; ISO
- Micall1 (MICAL-like 1): located in, ISS; IEA
- Nsg1 (neuronal vesicle trafficking associated 1): located in, EXP PMID:28874679; IEA; ISO
- Nsg2 (neuronal vesicle trafficking associated 2): located in, EXP PMID:28874679; IEA
- Ntrk1 (neurotrophic receptor tyrosine kinase 1): located in, EXP PMID:17724123; EXP PMID:26446845; IEA
- Pld1 (phospholipase D1): located in, ISS; IEA
- Rab7a (RAB7A, member RAS oncogene family): located in, EXP PMID:16040606; ISS; IEA; ISO
- Slc11a2 (solute carrier family 11 member 2): located in, IDA PMID:16449358; ISS; IEA; ISO
- Slc30a4 (solute carrier family 30 member 4): located in, ISS; IEA
- Stx7 (syntaxin 7): located in, IDA PMID:15133481
- Stx8 (syntaxin 8): located in, IDA PMID:15133481
- Tmem106b (transmembrane protein 106B): located in, EXP PMID:24357581; IEA; ISO
- Vamp7 (vesicle-associated membrane protein 7): located in, IDA PMID:10459012; IDA PMID:15133481; IEA
- Vamp8 (vesicle-associated membrane protein 8): located in, EXP PMID:10982406; EXP PMID:11029036; IDA PMID:15133481; IEA; 1 more
- Vti1b (vesicle transport through interaction with t-SNAREs 1B): is active in, IBA; ISO | located in, ISS; IEA; ISO

Genes annotated directly: located in, ISO (22):
Tpcn2, Vps13c, Rab44, Snx14, Atp9a, Mcoln1, RT1-Da, Anxa8, Vps39, Spaar, Tmem9, Anxa6, Marchf1, Zmpste24, Ifitm2, Mcoln3, Cdc50a, Mtmr4, Mcoln2, Cln3, Baiap3, Anxa2

Genes annotated directly: located in, IEA (22):
Ap5m1, Arl8a, Chmp3, Chmp4bl1, Chmp4c, Litafd, Mitd1, Mmd, Mvb12a, Mvb12b, Osbpl11, Osbpl9, Rhob, Snx16, Tmem59, Vamp9, Vps16, Vps33a, Vps37a, Vps37b, Vps37c, Vps37d

Genes annotated directly: located in, ISS; IEA; ISO (34):
- Abca3 (ATP binding cassette subfamily A member 3)
- Abhd6 (abhydrolase domain containing 6, acylglycerol lipase)
- Arl8b (ARF like GTPase 8B)
- Atg9a (autophagy related 9A)
- Cd63 (Cd63 molecule)
- Cdip1 (cell death-inducing p53 target 1)
- Cyb561a3 (cytochrome b561 family, member A3)
- Ifitm3 (interferon induced transmembrane protein 3)
- Irgm (immunity-related GTPase M)
- Lamtor3 (late endosomal/lysosomal adaptor, MAPK and MTOR activator 3)
- Laptm4b (lysosomal protein transmembrane 4 beta)
- Litaf (lipopolysaccharide-induced TNF factor)
- Mapkap1 (MAPK associated protein 1)
- Mr1 (major histocompatibility complex, class I-related)
- Notch1 (notch receptor 1)
- Pld3 (phospholipase D family, member 3)
- Plekhm1 (pleckstrin homology and RUN domain containing M1)
- Psen2 (presenilin 2)
- Rnf13 (ring finger protein 13)
- Slc11a1 (solute carrier family 11 member 1)
- Slc1a1 (solute carrier family 1 member 1)
- Slc29a3 (solute carrier family 29 member 3)
- Slc30a3 (solute carrier family 30 member 3)
- Slc31a1 (solute carrier family 31 member 1)
- Slc38a9 (solute carrier family 38, member 9)
- Slc9a6 (solute carrier family 9 member A6)
- Slc9a9 (solute carrier family 9 member A9)
- Tmem163 (transmembrane protein 163)
- Tsg101 (tumor susceptibility 101)
- Vopp1 (VOPP1 WW domain binding protein)
- Vps4a (vacuolar protein sorting 4 homolog A)
- Wdr81 (WD repeat domain 81)
- Yipf1 (Yip1 domain family, member 1)
- Yipf2 (Yip1 domain family, member 2)

Genes annotated directly: located in, IEA; ISO (33):
- Chmp4b (charged multivesicular body protein 4B)
- Vps4b (vacuolar protein sorting 4 homolog B)
- Sppl2a (signal peptide peptidase-like 2A)
- Stoml1 (stomatin like 1)
- Atp10b (ATPase phospholipid transporting 10B)
- Ubxn6 (UBX domain protein 6)
- Slc39a14 (solute carrier family 39 member 14)
- Stard3nl (STARD3 N-terminal like)
- Tspan15 (tetraspanin 15)
- Slc31a2 (solute carrier family 31 member 2)
- Stx11 (syntaxin 11)
- Pikfyve (phosphoinositide kinase, FYVE-type zinc finger containing)
- Entrep1 (endosomal transmembrane epsin interactor 1)
- Myof (myoferlin)
- Snf8 (SNF8 subunit of ESCRT-II)
- Atp13a3 (ATPase 13A3)
- Npc1 (NPC intracellular cholesterol transporter 1)
- Mreg (melanoregulin)
- Rmc1 (regulator of MON1-CCZ1)
- Lamtor2 (late endosomal/lysosomal adaptor, MAPK and MTOR activator 2)
- Clcn6 (Cl-/H+ antiporter 6)
- Rab39a (RAB39A, member RAS oncogene family)
- Stard3 (StAR-related lipid transfer domain containing 3)
- Vps18 (VPS18 core subunit of CORVET and HOPS complexes)
- Elapor1 (endosome-lysosome associated apoptosis and autophagy regulator 1)
- Rilp (Rab interacting lysosomal protein)
- Vps11 (VPS11 core subunit of CORVET and HOPS complexes)
- RT1-DMb (RT1 class II, locus DMb)
- Vps41 (VPS41 subunit of HOPS complex)
- Vps33b
- RT1-DMa (RT1 class II, locus DMa)
- Abca5 (ATP binding cassette subfamily A member 5)
- Dysf (dysferlin)

Genes annotated directly: is active in, IBA | located in, ISS; IEA; ISO (4):
- Lamp1 (lysosome associated membrane protein 1)
- Pip4p1 (phosphatidylinositol-4,5-bisphosphate 4-phosphatase 1)
- Pip4p2 (phosphatidylinositol-4,5-bisphosphate 4-phosphatase 2)
- Wdr91 (WD repeat domain 91)

Genes annotated directly: is active in, IBA (8):
Atp13a5, Lamp5, RT1-Ha, Lamp3, B2m, RT1-Ba, RT1-B, RT1-Bb

Genes annotated directly: is active in, IBA | located in, ISO (4):
Atp13a4 Lamp2 RT1-Db1 Vps36

Further genes annotated to more specific terms (15):
- Chmp1b (charged multivesicular body protein 1B)
- Gimap5 (GTPase, IMAP family member 5)
- Rab27b (RAB27B, member RAS oncogene family)
- Chmp7 (charged multivesicular body protein 7)
- Slc9a8 (solute carrier family 9 member A8)
- Chmp2b (charged multivesicular body protein 2B)
- Hgs (hepatocyte growth factor-regulated tyrosine kinase substrate)
- Ube2m (ubiquitin-conjugating enzyme E2M)
- Rab27a (RAB27A, member RAS oncogene family)
- Chmp1a (charged multivesicular body protein 1A)
- Chmp5 (charged multivesicular body protein 5)
- Pmel (premelanosome protein)
- Chmp2a (charged multivesicular body protein 2A)
- Chmp6 (charged multivesicular body protein 6)
- Sorl1 (sortilin related receptor 1)

GO term: late endosome membrane
The lipid bilayer surrounding a late endosome.
Identifier: GO:0031902
Parent terms: is a endosome membrane; part of late endosome
Child terms with annotated genes: multivesicular body membrane (26); cytoplasmic side of late endosome membrane (2)
